positive regulation of acetylcholine metabolic process
Rattus norvegicus, Gene Ontology annotations

Any process that increases the rate, frequency or extent of the chemical reactions and pathways involving acetylcholine, the acetic acid ester of the organic base choline. Acetylcholine is a major neurotransmitter and neuromodulator both in the central and peripheral nervous systems. It also acts as a paracrine signal in various non-neural tissues.

Identifier: GO:0060409
Parent terms: is a positive regulation of amine metabolic process; is a regulation of acetylcholine metabolic process
Regulates: positively regulates acetylcholine metabolic process
Child terms with annotated genes: positive regulation of acetylcholine biosynthetic process (1)
Aspect: biological process
Evidence codes: IDA direct assay

Genes annotated directly (1):
- Pebp1 (phosphatidylethanolamine binding protein 1): involved in, IDA PMID:8888012
